Organism: Homo sapiens
Source: HGNC gene groups

Members (4):
WWC1, WWC2, WWP1, WWP2

Gene group: C2 and WW domain containing
Identifier: HGNC group 838
Parent terms: subgroup of C2 domain containing
